Compound: CD161
Species: Homo sapiens
Database: Probes & Drugs

Targets (8):
- BRD2 (bromodomain containing 2): biochemical pActivity 8.23
- BRD3 (bromodomain containing 3): biochemical pActivity 8.7
- BRD4 (bromodomain containing 4): biochemical pActivity 8.39; cellular pActivity 8.12
- BRDT (bromodomain testis associated): biochemical pActivity 8.01
- CECR2 (CECR2 histone acetyl-lysine reader): biochemical pActivity 5.8
- CREBBP (CREB binding lysine acetyltransferase): biochemical pActivity 6.28
- EP300 (EP300 lysine acetyltransferase): biochemical pActivity 6.26
- PLK4 (polo like kinase 4): biochemical pActivity 5.41
